GO term: UDP-glucuronate transmembrane transport
Species: Gallus gallus
Database: Gene Ontology annotations
Description: The directed movement of UDP-glucuronic acid into, out of or within a cell, or between cells, by means of some agent such as a transporter or pore. UDP-glucuronic acid is a substance composed of glucuronic acid in glycosidic linkage with uridine diphosphate.
Identifier: GO:0015787
Synonyms: UDP-glucuronic acid transmembrane transport
Parent terms: is a pyrimidine nucleotide-sugar transmembrane transport; is a carboxylic acid transmembrane transport
Aspect: biological process
Evidence codes: IEA electronic annotation

Genes annotated directly (2):
- A0A8V0XUZ9: involved in, IEA
- SLC35D1 (solute carrier family 35 member D1): involved in, IEA
